Organism: Homo sapiens
Source: Harmonizome dataset HMDB Metabolites of Enzymes
Set type: metabolite
Association: protein-metabolite associations by manual literature curation
Measurement: association by literature curation

Genes (26):
- DGAT2 (diacylglycerol O-acyltransferase 2)
- PLB1 (phospholipase B1)
- PNLIPRP1 (pancreatic lipase related protein 1)
- LIPC (lipase C, hepatic type)
- LPL (lipoprotein lipase)
- PNLIPRP3 (pancreatic lipase related protein 3)
- DGAT1 (diacylglycerol O-acyltransferase 1)
- PNLIPRP2 (pancreatic lipase related protein 2 (gene/pseudogene))
- MOGAT3 (monoacylglycerol O-acyltransferase 3)
- PNPLA4 (patatin like domain 4, phospholipase and triacylglycerol lipase)
- LIPF (lipase F, gastric type)
- PNLIP (pancreatic lipase)
- MOGAT2 (monoacylglycerol O-acyltransferase 2)
- PNPLA2 (patatin like domain 2, triacylglycerol lipase)
- PNPLA3 (patatin like domain 3, 1-acylglycerol-3-phosphate O-acyltransferase)
- MTTP (microsomal triglyceride transfer protein)
- PLIN4 (perilipin 4)
- APOC2 (apolipoprotein C2)
- MGLL (monoglyceride lipase)
- CES1 (carboxylesterase 1)
- LIPE (lipase E, hormone sensitive type)
- LIPG (lipase G, endothelial type)
- GPAT3 (glycerol-3-phosphate acyltransferase 3)
- P4HB (prolyl 4-hydroxylase subunit beta)
- CEL (carboxyl ester lipase)
- MOGAT1 (monoacylglycerol O-acyltransferase 1)

Gene list: TG(18:2(9Z,12Z)/18:1(11Z)/18:2(9Z,12Z))[iso3]
Link: http://www.hmdb.ca/metabolites/HMDB10479
